Set: RNA-dependent DNA biosynthetic process (GO:0006278)
Species: Caenorhabditis elegans
Database: WormEnrichr library GO Biological Process AutoRIF
Set type: genes linked to the term through PubMed papers that mention both

Genes (18):
ego-1, emb-4, ergo-1, eri-1, him-17, hrde-1, mut-14, mut-15, mut-16, mut-7, rde-1, rde-10, rde-11, rde-12, rde-3, rrf-1, rrf-3, rsd-6
